Organism: Homo sapiens
Source: Enrichr library DepMap CRISPR GeneDependency CellLines 2023
Set type: genes whose CRISPR knockout reduces the fitness of a cancer cell line
Resource: https://depmap.org/

Genes (430):
ABCD3 ACSL4 ADAT2 ADAT3 ADPGK ADSS2 AFF3 AGAP2 AGAP9 AHCYL1 AIFM1 AKIRIN1 ALDOC ALG5 ALG8 ANKRD17 ANKRD49 ANKRD52 AP3B1 ARF1 ARHGAP9 ARHGEF25 ARL8B ARPC2 ASH2L
ASPM ATAD5 ATP13A1 ATP23 ATXN10 ATXN7L3B B3GNT2 BAMBI BCAP31 BCAR1 BLTP2 BORCS7 BRCA2 C17orf58 C18ORF21 C3orf38 C9orf78 CAD CAND1 CASC3 CATSPER1 CCDC22 CCDC43 CCDC6 CD276
CD44 CDC25A CDH2 CDS2 CEP131 CEP55 CEP97 CFAP410 CHKA CHTF8 CHTOP CKAP2L CKS2 CMIP CNBD2 CNIH4 CNOT7 CNOT9 CNPY2 COASY COG2 COG4 COG5 COG6 COMMD3
COMMD6 COMMD7 COMMD8 CPAMD8 CPOX CTAGE9 CTDNEP1 CWC25 CYP27B1 DCP2 DDIT3 DDN DEF8 DICER1 DIPK1A DIPK1B DNAJA1 DNAJB11 DPH1 DPM3 E2F1 EAF1 EDC4 EDF1 EEF1AKMT3
EEFSEC EFR3A EGFR EGLN1 EGLN2 EHMT2 EIF5B EMC1 ENO1 EPOP EXT1 FAF2 FAM120A FAM222B FAM229A FAR2 FDX1 FERMT2 FLII FMNL1 FOSL1 FPGS G6PD GART GET1
GLI1 GLMN GMNN GOLGA8M GOLGA8N GOLGA8R GPAT2 GPI GPR137 H1-2 H2AC25 HAPLN2 HCFC1R1 HECTD1 HEXIM1 HM13 HNRNPA1 HNRNPA1L2 HOXC10 HOXC11 HOXC13 HOXC4 HOXC5 HOXC6 HOXC8
ICE2 IGF1R IL6ST ILK IMPDH2 INHBC INHBE INTS10 INTS14 INTS15 IRS2 ITGAV ITGB5 JPT1 JUN KATNB1 KCNC4 KCNK13 KDM8 KIAA1143 KIAA2013 KIF15 KIF18B KIF5A KIFBP
KLF16 KMT5B KPNA6 KRAS KRTAP10-9 KRTAP9-6 KRTCAP2 KXD1 L3MBTL2 LAMTOR1 LAMTOR4 LCN15 LENG8 LGALS9 LIG1 LMNA LRRC37A2 LSM14A LUC7L2 MAEA MAPK1 MAPK14 MARCHF9 MBTPS2 MCMBP
MED24 MED25 MED7 MEIOC METTL1 METTL15 MGAT1 MIB1 MIOS MIPEP MLX MRE11 MRPL58 MTMR4 MUC20 MYBL2 MYLIP MZT2A NAA35 NABP2 NACA2 NCKAP1 NCOA4 NDE1 NDUFV1
NFE2 NFE2L2 NFE2L3 NONO NR2C2AP NSMCE1 NSMCE2 NUP58 NUTM2A OR10H1 OR4N2 OR8I2 OR9G1 ORC3 OS9 OST4 PABIR1 PARD3 PARP1 PCNP PDCD6IP PDCL PDZD4 PEX6 PHF8
PIGH PIGO PIK3CA PIK3R4 PKN2 PLEKHM1 PMM2 PMVK POLR1D PPIP5K2 PPP6C PRKRIP1 PRPF39 PRRC2C PRUNE1 PSRC1 PTAR1 PTBP1 PTK2 PTMS PTP4A1 PTP4A2 PTTG1 PYURF RAB10
RAB21 RAB3GAP2 RAB7A RAC3 RAF1 RANBP1 RBM10 RCOR1 RHBDF1 RHOA RHOF RING1 RMI2 RMND5A RNASEH2A RNASEH2C RNF123 RPIA RRAD RRAGA RRAGC RXRA S100A14 SAFB SAMD4B
SCAF4 SCAND1 SCG5 SCRN2 SEC62 SELENOH SEPHS2 SERF2 SERP1 SETD2 SHC1 SINHCAF SIX1 SLC20A1 SLC2A1 SLC33A1 SLC35A2 SLC35B2 SLMAP SMAD7 SMUG1 SNRNP48 SP2 SPAG5 SPECC1L
SPG21 SPNS1 SRC SRRM2 SSH2 SSR2 STARD7 STAT3 STT3A SUCO SUZ12 SYNCRIP TACC3 TADA2A TAF13 TAFAZZIN TAPT1 TBC1D20 TBC1D28 TEDC1 TEDC2 TFAP4 TGOLN2 THAP5 THOC6
TIMM17A TIPARP TKT TLE3 TLN1 TM9SF2 TM9SF3 TMEM165 TMEM167A TMEM230 TMSB10 TOR1AIP2 TOX4 TPH2 TPRKB TRAF2 TRIM28 TRIM43 TRIR TRIT1 TRMT6 TRMT61A TRNAU1AP TSC22D2 TSFM
TSPAN31 TSPYL5 TUBB4B TUBD1 TUBE1 UBA5 UBA6 UBE2H UBE2S UBE2V1 UBIAD1 UBR5 UFC1 UFL1 UFM1 UMPS UNC50 UPF3B USF1 USF2 USP1 UTP14A UXS1 VCL VPS29
VPS35L VPS36 VPS39 VPS52 VTI1B WASHC3 WASHC5 WDR26 WDR48 WDR76 WHAMM WSB2 WWTR1 XPO7 XRCC1 XRCC2 XYLT2 YBX3 YEATS2 YLPM1 YME1L1 ZC3H13 ZFC3H1 ZFP69 ZNF273
ZNF622 ZNF638 ZNF730 ZNHIT1 ZSWIM8

Set: NCI-H1792
